extracellular matrix organization
Bos taurus, Gene Ontology annotations

A process that is carried out at the cellular level which results in the assembly, arrangement of constituent parts, or disassembly of an extracellular matrix.

Identifier: GO:0030198
Synonyms: extracellular matrix organisation
Parent terms: is a extracellular structure organization; is a external encapsulating structure organization
Child terms with annotated genes: extracellular matrix disassembly (13); collagen fibril organization (38); glomerular basement membrane development (5); extracellular matrix constituent secretion (1); basement membrane organization (14); extracellular matrix assembly (23)
Aspect: biological process
Evidence codes: IBA biological aspect of ancestor; IEA electronic annotation; ISS sequence or structural similarity; NAS non-traceable author statement

Genes annotated directly (3):
- IBSP (integrin binding sialoprotein): involved in, ISS; IBA
- MATN1 (matrilin 1): involved in, NAS PMID:10397755; NAS PMID:10660556
- MATN3 (matrilin 3): involved in, NAS PMID:10660556; IEA

Genes annotated directly: involved in, IBA (41):
- MMP25 (matrix metallopeptidase 25)
- COL4A3 (collagen type IV alpha 3 chain)
- MMP13 (matrix metallopeptidase 13)
- COL17A1 (collagen type XVII alpha 1 chain)
- COL23A1 (collagen type XXIII alpha 1 chain)
- MMP17 (matrix metallopeptidase 17)
- COL9A2 (collagen type IX alpha 2 chain)
- COL10A1 (collagen type X alpha 1 chain)
- MMP9 (matrix metallopeptidase 9)
- COL6A6 (collagen type VI alpha 6 chain)
- LOC112441463 (interstitial collagenase)
- MMP3 (matrix metallopeptidase 3)
- HPSE2 (heparanase 2 (inactive))
- MMP23 (matrix metallopeptidase 23)
- MMP7 (matrix metallopeptidase 7)
- MIA (MIA SH3 domain containing)
- COL4A1 (collagen type IV alpha 1 chain)
- TGFBI (transforming growth factor beta induced)
- OTOL1 (otolin 1)
- MMP1 (matrix metallopeptidase 1)
- MMP15 (matrix metallopeptidase 15)
- ADAMTSL4 (ADAMTS like 4)
- MMP2 (matrix metallopeptidase 2)
- RECK (reversion inducing cysteine rich protein with kazal motifs)
- MMP8 (matrix metallopeptidase 8)
- MMP14 (matrix metallopeptidase 14)
- NDNF (neuron derived neurotrophic factor)
- MMP20 (matrix metallopeptidase 20)
- MMP12 (matrix metallopeptidase 12)
- VIT (vitrin)
- COL14A1 (collagen type XIV alpha 1 chain)
- ECM2 (extracellular matrix protein 2)
- MMP16 (matrix metallopeptidase 16)
- MANSC4 (MANSC domain containing 4)
- GFOD2 (Gfo/Idh/MocA-like oxidoreductase domain containing 2)
- MMP24 (matrix metallopeptidase 24)
- MMP27 (matrix metallopeptidase 27)
- COL8A2 (collagen type VIII alpha 2 chain)
- SMOC1 (SPARC related modular calcium binding 1)
- COL18A1 (collagen type XVIII alpha 1 chain)
- COLEC12 (collectin subfamily member 12)

Genes annotated directly: involved in, IEA (12):
- ADAMTS17 (ADAM metallopeptidase with thrombospondin type 1 motif 17)
- NID1 (nidogen 1)
- MMP11 (matrix metallopeptidase 11)
- ADAMTSL1 (ADAMTS like 1)
- ADAMTSL5 (ADAMTS like 5)
- ADAMTS1 (ADAM metallopeptidase with thrombospondin type 1 motif 1)
- PAPLN (papilin, proteoglycan like sulfated glycoprotein)
- ADAMTSL3 (ADAMTS like 3)
- TGM2 (transglutaminase 2)
- ADAMTS7 (ADAM metallopeptidase with thrombospondin type 1 motif 7)
- ADAMTS13 (ADAM metallopeptidase with thrombospondin type 1 motif 13)
- PXDN (peroxidasin)

Genes annotated directly: involved in, IEA; IBA (18):
ADAMTS10 ADAMTS18 ADAMTS8 ADAMTS9 ADAMTS5 ADAMTS12 ADAMTS15 ADAMTS2 FBLN1 ADAMTSL2 ADAMTS19 ADAMTS6 ADAMTS3 DMP1 ADAMTS4 ADAMTS20 ADAMTS14 ADAMTS16

Complexes and other annotated entities (2):
- Matrilin-1 - Matrilin-3 complex: involved in, NAS PMID:10660556
- Matrilin-1 complex: involved in, NAS PMID:10397755

Further genes annotated to more specific terms (70):
- COL11A1 (collagen type XI alpha 1 chain)
- COL11A2 (collagen type XI alpha 2 chain)
- COL1A1 (collagen type I alpha 1 chain)
- COL1A2 (collagen type I alpha 2 chain)
- COL2A1 (collagen type II alpha 1 chain)
- COL3A1 (collagen type III alpha 1 chain)
- COL4A2 (collagen type IV alpha 2 chain)
- COL4A4 (collagen type IV alpha 4 chain)
- COL5A1 (collagen type V alpha 1 chain)
- COL5A2 (collagen type V alpha 2 chain)
- COL5A3 (collagen type V alpha 3 chain)
- COMP (cartilage oligomeric matrix protein)
- CRTAP (cartilage associated protein)
- CTSS (cathepsin S)
- CYP1B1 (cytochrome P450 family 1 subfamily B member 1)
- DAG1 (dystroglycan 1)
- DDR2 (discoidin domain receptor tyrosine kinase 2)
- DERPC (DERPC proline and glycine rich nuclear protein)
- DPT (dermatopontin)
- EFEMP2 (EGF containing fibulin extracellular matrix protein 2)
- ELN (elastin)
- EMILIN1 (elastin microfibril interfacer 1)
- EXOC8 (exocyst complex component 8)
- FBLN5 (fibulin 5)
- FERMT1 (FERM domain containing kindlin 1)
- FLOT1 (flotillin 1)
- FLRT2 (fibronectin leucine rich transmembrane protein 2)
- FMOD (fibromodulin)
- GPM6B (glycoprotein M6B)
- GREM1 (gremlin 1, DAN family BMP antagonist)
- HAS1 (hyaluronan synthase 1)
- HAS2 (hyaluronan synthase 2)
- HAS3 (hyaluronan synthase 3)
- HMCN1 (hemicentin 1)
- KIF9 (kinesin family member 9)
- KLK4 (kallikrein related peptidase 4)
- KLK5 (kallikrein related peptidase 5)
- LAMB1 (laminin subunit beta 1)
- LAMB2 (laminin, beta 2 (laminin S))
- LAMB3 (laminin subunit beta 3)
- LAMB4
- LAMC1 (laminin subunit gamma 1)
- LOX (lysyl oxidase)
- LOXL1 (lysyl oxidase like 1)
- LOXL2 (lysyl oxidase like 2)
- LOXL3 (lysyl oxidase like 3)
- LOXL4 (lysyl oxidase like 4)
- MEGF9 (multiple EGF like domains 9)
- MFAP4 (microfibril associated protein 4)
- MYH11 (myosin heavy chain 11)
- NPHS1 (NPHS1 adhesion molecule, nephrin)
- OPTC (opticin)
- P3H4 (prolyl 3-hydroxylase family member 4 (inactive))
- P4HA1 (prolyl 4-hydroxylase subunit alpha 1)
- PHLDB1 (pleckstrin homology like domain family B member 1)
- PHLDB2 (pleckstrin homology like domain family B member 2)
- PLOD1 (procollagen-lysine,2-oxoglutarate 5-dioxygenase 1)
- PLOD3 (procollagen-lysine,2-oxoglutarate 5-dioxygenase 3)
- PRICKLE1 (prickle planar cell polarity protein 1)
- QSOX1 (quiescin sulfhydryl oxidase 1)
- QSOX2 (quiescin sulfhydryl oxidase 2)
- SCX (scleraxis bHLH transcription factor)
- SERPINF2 (serpin family F member 2)
- SERPINH1 (serpin family H member 1)
- SH3PXD2B (SH3 and PX domains 2B)
- SULF2 (sulfatase 2)
- TGFB1 (transforming growth factor beta 1)
- TGFB2 (transforming growth factor beta 2)
- TNXB (tenascin XB)
- WT1 (WT1 transcription factor)
